# Hofbauer cells, Placentas

Organism: Homo sapiens
Source: singleCellBase
Tissue: Placentas

Markers, PMID 28830992 (2):
- CD209 (CD209 molecule)
- D163

Papers: Integrative single-cell and cell-free plasma RNA transcriptomics elucidates placental cellular dynamics
